Compound: α-BUNGAROTOXIN
Species: Homo sapiens
Database: DGIdb

Targets (4):
- CHRNA1 (cholinergic receptor nicotinic alpha 1 subunit): inhibitor; GuideToPharmacology
- CHRNA10 (cholinergic receptor nicotinic alpha 10 subunit): inhibitor; GuideToPharmacology
- CHRNA7 (cholinergic receptor nicotinic alpha 7 subunit): inhibitor; GuideToPharmacology
- CHRNA9 (cholinergic receptor nicotinic alpha 9 subunit): inhibitor; GuideToPharmacology
